asymmetric Golgi ribbon formation
Homo sapiens, Gene Ontology annotations

The asymmetric formation of a continuous ribbon of interconnected Golgi stacks of flat cisternae that contributes to the establishment of epithelial cell polarity.

Identifier: GO:0090164
Parent terms: is a Golgi ribbon formation; part of establishment of epithelial cell polarity
Aspect: biological process
Evidence codes: IMP mutant phenotype

Genes annotated directly (2):
- GOLPH3 (golgi phosphoprotein 3): involved in, IMP PMID:19837035
- MYO18A (myosin XVIIIA): involved in, IMP PMID:19837035
